SNU1077
Homo sapiens, Harmonizome dataset CCLE Cell Line Gene Mutation Profiles

cell line derived from endometrium (Cancer Cell Line Encyclopedia)

Set type: cell line
Association: gene-cell line associations by mutation of gene in cell line
Measurement: gene mutation by hybrid capture sequencing

Genes (81):
- KAT6A (lysine acetyltransferase 6A)
- AURKC (aurora kinase C)
- ITPR2 (inositol 1,4,5-trisphosphate receptor type 2)
- EPHA6 (EPH receptor A6)
- FLI1 (Fli-1 proto-oncogene, ETS transcription factor)
- ARNT (aryl hydrocarbon receptor nuclear translocator)
- TTN (titin)
- TRPM6 (transient receptor potential cation channel subfamily M member 6)
- CDK11A (cyclin dependent kinase 11A)
- MAP3K14 (mitogen-activated protein kinase kinase kinase 14)
- MAP3K5 (mitogen-activated protein kinase kinase kinase 5)
- TP53 (tumor protein p53)
- AKAP12 (A-kinase anchoring protein 12)
- GLI3 (GLI family zinc finger 3)
- GCNT2 (glucosaminyl (N-acetyl) transferase 2 (I blood group))
- TTBK1 (tau tubulin kinase 1)
- PAX3 (paired box 3)
- SPEN (spen family transcriptional repressor)
- ADAM28 (ADAM metallopeptidase domain 28)
- NCOA3 (nuclear receptor coactivator 3)
- CYP1A2 (cytochrome P450 family 1 subfamily A member 2)
- RPS6KA5 (ribosomal protein S6 kinase A5)
- PGR (progesterone receptor)
- TRPS1 (transcriptional repressor GATA binding 1)
- RPS6KL1 (ribosomal protein S6 kinase like 1)
- THBS3 (thrombospondin 3)
- CHD9 (chromodomain helicase DNA binding protein 9)
- CSMD3 (CUB and Sushi multiple domains 3)
- EP300 (EP300 lysine acetyltransferase)
- CREB3L2 (cAMP responsive element binding protein 3 like 2)
- DGKB (diacylglycerol kinase beta)
- ILK (integrin linked kinase)
- NR1H2 (nuclear receptor subfamily 1 group H member 2)
- CLTCL1 (clathrin heavy chain like 1)
- MAP3K1 (mitogen-activated protein kinase kinase kinase 1)
- PRKDC (protein kinase, DNA-activated, catalytic subunit)
- DACH1 (dachshund family transcription factor 1)
- DST (dystonin)
- ETV1 (ETS variant transcription factor 1)
- MAP2K1 (mitogen-activated protein kinase kinase 1)
- TEC (tec protein tyrosine kinase)
- VEGFC (vascular endothelial growth factor C)
- EGF (epidermal growth factor)
- GUCY2C (guanylate cyclase 2C)
- HSPA1B (heat shock protein family A (Hsp70) member 1B)
- CEP43 (centrosomal protein 43)
- NEK3 (NIMA related kinase 3)
- ROBO2 (roundabout guidance receptor 2)
- MYLK (myosin light chain kinase)
- MAML3 (mastermind like transcriptional coactivator 3)
- FN1 (fibronectin 1)
- GRIA3 (glutamate ionotropic receptor AMPA type subunit 3)
- MCL1 (MCL1 apoptosis regulator, BCL2 family member)
- FOXP1 (forkhead box P1)
- TP63 (tumor protein p63)
- AKAP9 (A-kinase anchoring protein 9)
- RIPK1 (receptor interacting serine/threonine kinase 1)
- ANAPC5 (anaphase promoting complex subunit 5)
- TMEM123 (transmembrane protein 123)
- KDM5A (lysine demethylase 5A)
- PDE4DIP (phosphodiesterase 4D interacting protein)
- AAK1 (AP2 associated kinase 1)
- RECQL4 (RecQ like helicase 4)
- NCAM1 (neural cell adhesion molecule 1)
- TRIM28 (tripartite motif containing 28)
- PPP2CA (protein phosphatase 2 catalytic subunit alpha)
- BRD2 (bromodomain containing 2)
- WHR1 (winged helix repair factor 1)
- HNF1A (HNF1 homeobox A)
- ROR2 (ROR family WNT receptor 2)
- KAT6B (lysine acetyltransferase 6B)
- STK31 (serine/threonine kinase 31)
- CPNE5 (copine 5)
- COQ8A (coenzyme Q8A)
- CYFIP1 (cytoplasmic FMR1 interacting protein 1)
- ZFYVE9 (zinc finger FYVE-type containing 9)
- MYLK4 (myosin light chain kinase family member 4)
- BCR (BCR activator of RhoGEF and GTPase)
- LIF (LIF interleukin 6 family cytokine)
- COL18A1 (collagen type XVIII alpha 1 chain)
- CACNB2 (calcium voltage-gated channel auxiliary subunit beta 2)
